HP_ABNORMAL_QT_INTERVAL
Homo sapiens, MSigDB 2026.2.Hs, Human Phenotype Ontology

Abnormal QT interval. Any anomaly of the time interval between the start of the Q wave and the end of the T wave as measured by the electrocardiogram (EKG). []

Exact source: HP:0031547

Members (67):
- TANGO2 (transport and golgi organization 2 homolog)
- GYS1 (glycogen synthase 1)
- RYR1 (ryanodine receptor 1)
- ALPK3 (alpha kinase 3)
- SNTA1 (syntrophin alpha 1)
- GPC3 (glypican 3)
- KCNJ5 (potassium inwardly rectifying channel subfamily J member 5)
- CAV3 (caveolin 3)
- MEN1 (menin 1)
- HADH (hydroxyacyl-CoA dehydrogenase)
- SCN4B (sodium voltage-gated channel beta subunit 4)
- GPC4 (glypican 4)
- TNNT2 (troponin T2, cardiac type)
- GNB2 (G protein subunit beta 2)
- TNNI3K (TNNI3 interacting kinase)
- KCNE1 (potassium voltage-gated channel subfamily E regulatory subunit 1)
- ANK2 (ankyrin 2)
- KCNJ2 (potassium inwardly rectifying channel subfamily J member 2)
- KCNH2 (potassium voltage-gated channel subfamily H member 2)
- SLC12A3 (solute carrier family 12 member 3)
- CALM1 (calmodulin 1)
- ACADVL (acyl-CoA dehydrogenase very long chain)
- PHOX2B (paired like homeobox 2B)
- ALG10B (ALG10 alpha-1,2-glucosyltransferase B)
- SLC4A3 (solute carrier family 4 member 3)
- TECRL (trans-2,3-enoyl-CoA reductase like)
- SVIL (supervillin)
- CDC73 (cell division cycle 73)
- GABRA3 (gamma-aminobutyric acid type A receptor subunit alpha3)
- CACNA1S (calcium voltage-gated channel subunit alpha1 S)
- STX16 (syntaxin 16)
- CACNB2 (calcium voltage-gated channel auxiliary subunit beta 2)
- CAVIN1 (caveolae associated protein 1)
- GMPPB (GDP-mannose pyrophosphorylase B)
- HCN4 (hyperpolarization activated cyclic nucleotide gated potassium channel 4)
- FBN1 (fibrillin 1)
- KCNA5 (potassium voltage-gated channel subfamily A member 5)
- AKAP9 (A-kinase anchoring protein 9)
- LTBP2 (latent transforming growth factor beta binding protein 2)
- TRDN (triadin)
- ADAMTS10 (ADAM metallopeptidase with thrombospondin type 1 motif 10)
- GNAS (GNAS complex locus)
- KCNE2 (potassium voltage-gated channel subfamily E regulatory subunit 2)
- TAFAZZIN (tafazzin, phospholipid-lysophospholipid transacylase)
- CACNA2D1 (calcium voltage-gated channel auxiliary subunit alpha2delta 1)
- CDKN1B (cyclin dependent kinase inhibitor 1B)
- NRAP (nebulin related anchoring protein)
- KCNQ1 (potassium voltage-gated channel subfamily Q member 1)
- SRY (sex determining region Y)
- DPAGT1 (dolichyl-phosphate N-acetylglucosaminephosphotransferase 1)
- KCND3 (potassium voltage-gated channel subfamily D member 3)
- SCN5A (sodium voltage-gated channel alpha subunit 5)
- MECP2 (methyl-CpG binding protein 2)
- LMNA (lamin A/C)
- CDKN2B (cyclin dependent kinase inhibitor 2B)
- BPTF (bromodomain PHD finger transcription factor)
- PSMD12 (proteasome 26S subunit, non-ATPase 12)
- DNAJC19 (DnaJ heat shock protein family (Hsp40) member C19)
- TRPM4 (transient receptor potential cation channel subfamily M member 4)
- CLCNKB (chloride voltage-gated channel Kb)
- CALM2 (calmodulin 2)
- KCNJ18 (potassium inwardly rectifying channel subfamily J member 18)
- CACNA1C (calcium voltage-gated channel subunit alpha1 C)
- CALM3 (calmodulin 3)
- SLC6A8 (solute carrier family 6 member 8)
- ADAMTS17 (ADAM metallopeptidase with thrombospondin type 1 motif 17)
- FLNC (filamin C)
